microRNA set: NONHSAG042478
Species: Homo sapiens
Database: miEAA, NPInter mature

microRNAs (28):
hsa-miR-340-5p hsa-miR-216a-3p hsa-miR-375-3p hsa-miR-221-3p hsa-miR-299-3p hsa-miR-373-3p hsa-miR-106b-3p hsa-miR-5590-3p hsa-miR-374b-3p hsa-miR-488-3p hsa-miR-29b-2-5p hsa-miR-502-5p hsa-miR-372-3p hsa-miR-491-3p hsa-miR-377-3p hsa-miR-7-2-3p hsa-miR-379-3p hsa-miR-330-3p hsa-miR-6835-3p hsa-miR-302a-3p hsa-miR-490-3p hsa-miR-130a-3p hsa-miR-29a-5p hsa-miR-93-3p hsa-miR-532-3p
hsa-miR-323a-3p hsa-miR-501-3p hsa-miR-139-3p
